SALL2 (spalt like transcription factor 2)
Homo sapiens, ChEA3, GTEx co-expression library

Content: the 300 genes whose expression follows the factor's most closely across GTEx samples

Co-expressed genes (300):
PURG, TRPM3, TRIM9, C14orf132, ELAVL3, SPTBN4, SCRN1, APBB1, SPOCK2, ADGRL1, TRIM46, SAMD14, SRGAP3, CLIP3, NRXN2, FBXO44, GDI1, ADGRB3, CACNA1B, SYT9, CRTC1, GALNT13, UNC80, AMER3, ASIC1,
CLASP2, ANK2, MYT1, PRRT2, GRIA4, KNDC1, GPR137C, PAX6, NTM, IQSEC3, RNF112, ADAM22, REEP2, PPP2R5B, ICA1L, DNM3, SLC12A5, CPT1C, PCLO, PDZD7, STX1B, LZTS3, KCND2, GABBR1, APC2,
ENO2, GRIK2, MEGF11, RIPPLY2, AP3B2, ATP1B2, BEND6, ADD2, ATP6V0E2, CALN1, JAKMIP2, TTBK1, CLVS2, STXBP1, FAM131B, RHBDL1, DISP2, KCNQ2, MAPK8IP2, PRRT1, SEZ6, CRMP1, NAT14, ACTL6B, SPTAN1,
SLC8A2, PAK5, GPR162, PWAR6, GPR158, MAGEE2, B4GALNT4, RIT2, CACNG2, TCEAL2, ATP6V1G2, TERF2IP, PPM1H, NDRG4, FAM241B, CA10, EFR3B, CDH10, CAMTA1, SRRM3, KCNJ9, SV2A, FRRS1L, CAMK2B, KLC1,
IGLON5, CNTN1, ACSL6, KCTD8, GRIN2C, KIAA0513, SYT11, B4GALNT1, PRR36, GNB5, NMNAT2, LSAMP, VSX1, STXBP5L, WASF3, TRIM67, SMIM18, TMEM240, NDRG3, TCEAL6, RALYL, CADM3, SYT4, DENND6B, BSN,
SNAP91, FUT9, RTL5, CELF4, ABCG4, TMEM132E, KLC2, PTPRD, WDR17, CRB1, KCNA1, ATP2B2, AJM1, DPP6, EID2B, CACNB4, TMEM25, MAPT, GPRASP1, KCNC1, LHFPL4, SCN2A, TUBB4A, CORO2B, SH3GL2,
RIMS1, SRRM4, APBA2, SYNGR1, FSTL5, PVALEF, GRM1, CNKSR2, C20orf203, RGS11, CALM1, OPCML, ALDOC, FAM171A2, CPLX2, SCN2B, GDAP1, KIAA0319, TMEM145, GOLGA7B, SNAP25-AS1, MIR9-2HG, YPEL4, IGDCC3, IGSF21,
FAM168A, CLSTN1, GABRD, BEGAIN, GRIPAP1, KHDC1, PCDHGC4, CELSR3, CAMK4, SYT3, ARL3, KCTD2, UNC79, LRRC4B, CACNG7, PTPRR, GNAO1, NRXN3, MAPK8IP3, RBFOX3, DGCR5, PHYHIP, GPRASP3, PTPRA, CEND1,
RUFY2, CDH18, GPR19, TMEM59L, MMP24, IGIP, CADM1, HTR5A, BRINP1, KCNA2, LINC00641, PSD3, CDH22, PHEX-AS1, TMEM151B, ATP2B3, CPE, PCNX2, GARNL3, TSPYL4, PODXL2, SCAMP5, ATP8A2, CERS5, JPH4,
SMCR5, UBAP1L, GPM6A, CNTNAP1, ARHGAP21, ADAM11, ST8SIA1, CPNE6, ZNF382, SCN3A, WSCD2, LINC02693, MAST1, MPP2, STMN3, LINC01284, MADD, ACAP3, VAC14-AS1, SLC7A14, SLC22A17, XKR7, GALNT9, SKA2, TMEM161B-DT,
CAMK2N2, NLGN2, ZNF285, VAMP2, CELF3, ZIC3, RBM4B, FGF17, LRRC3B, SYNE1, PCDHA1, RNFT2, LINC01567, SHF, CARMIL3, PRNP, NOVA1, LGI1, MAGEE1, NBEA, RTN1, KIF5C, NYAP1, ZNF781, KCNK9,
ABHD14A, MTMR7, ADCYAP1R1, POU6F1, TMEM132A, ANKRD13B, ERAS, LINC01516, KCTD6, ATP9A, ANK3, STMN2, AGAP2, TTC7B, RASGRF1, HECTD4, SLC35F3, SMIM13, NPTX1, MICU3, DNAJC27-AS1, CLSTN3, CDIP1, BRSK2, ZNF540
